# Acute myeloid leukemia with t(8;21)(q22;q22) translocation

Organism: Homo sapiens
Source: Orphanet rare diseases and associated genes

A rare acute myeloid leukemia with recurrent genetic anomaly disorder characterized by a t(8;21)(q22;q22) balanced translocation cytogenetic abnormality, forming a RUNX1-RUNX1T1 fusion gene, presenting with morphological characteristics which include myeloblasts with indented nuclei, basophilic cytoplasm with a prominent paranuclear hof that may contain a few azurophilic granules, prominent and possibly large promyelocytes, myelocytes and metamyelocytes, easily identifiable Auer rods and, more variably, bone marrow eosinophilia. Myeloid sarcoma is frequently present at diagnosis. Detection of the t(8;21)(q22;22) translocation is sufficient for diagnosis irrespective of blast count.

Associated genes (5):
- CEBPA (CCAAT enhancer binding protein alpha): biomarker tested
- FLT3 (fms related receptor tyrosine kinase 3): biomarker tested, PMID:23783394
- KIT (KIT proto-oncogene, receptor tyrosine kinase): biomarker tested, PMID:23783394 PMID:24226631
- RUNX1 (RUNX family transcription factor 1): part of a fusion gene, PMID:19357394
- RUNX1T1 (RUNX1 partner transcriptional co-repressor 1): part of a fusion gene, PMID:19357394

Identifier: ORPHA:102724
Parent terms: is a Acute myeloid leukemia with recurrent genetic anomaly
